Gene set: axonal fasciculation (GO:0007413)
Species: Caenorhabditis elegans
Database: WormEnrichr library GO Biological Process AutoRIF
Set type: genes linked to the term through PubMed papers that mention both

Genes (20):
- ced-10 (Ras-related protein ced-10)
- ceh-17 (Homeobox protein ceh-17)
- cls-2 (Protein CLASP-2;TOG domain-containing protein)
- fax-1 (Nuclear hormone receptor family member fax-1)
- ina-1 (Integrin alpha ina-1)
- lin-15B (Protein lin-15B)
- rig-6 (Contactin rig-6)
- sax-7 (Fibronectin type-III domain-containing protein;Neuroglian)
- spon-1 (Spondin-1)
- unc-115 (Actin-binding lim zn-finger protein limatin involved in axon guidance)
- unc-116 (Kinesin heavy chain)
- unc-3 (Transcription factor unc-3)
- unc-30 (Homeobox domain-containing protein;Homeobox protein unc-30)
- unc-42 (Homeobox protein unc-42)
- unc-44 (AO66 ankyrin;Ankyrin-2;Trans-sialidase;UNC-44;ZU5 domain-containing protein)
- unc-53 (Adapter protein unc-53;Calponin-homology (CH) domain-containing protein)
- unc-6 (Netrin unc-6)
- unc-73 (CRAL-TRIO domain-containing protein;DH domain-containing protein;Rho guanine nucleotide exchange factor 26;Triple functional domain protein)
- ykt-6 (synaptobrevin family protein)
- zag-1 (Zinc finger E-box-binding homeobox protein zag-1)
